GO term: fasciculation of sensory neuron axon
Species: Sus scrofa
Database: Gene Ontology annotations
Description: The collection of sensory neuron axons into a bundle of rods, known as a fascicle.
Identifier: GO:0097155
Parent terms: is a axonal fasciculation
Aspect: biological process
Evidence codes: IEA electronic annotation

Genes annotated directly (1):
- EPHA4 (EPH receptor A4): involved in, IEA
